# HCT15 LARGE INTESTINE TenPx30

Organism: Homo sapiens
Source: Enrichr library CCLE Proteomics 2020
Set type: proteins with high abundance in a cell line or tissue by mass spectrometry
Resource: https://portals.broadinstitute.org/ccle

Genes (417):
ABCA10, ABCB1, ABCB11, ABHD11, ABLIM1, ABLIM2, ABTB1, ACOT11, ADD1, AFDN, AFF4, AJUBA, AKAP5, AKAP8L, ALDH1B1, ALDH1L1, ALG11, ALK, AMOTL2, ANK3, ANXA11, ANXA3, ANXA9, AP1AR, APBA3,
APBB2, APH1A, ARHGEF5, ARK2N, ARPIN, ASPSCR1, ASXL2, ATG5, ATP1B1, AXIN1, BAD, BCAM, BCAT2, BIRC7, BKGD, BMP4, BRIP1, BSDC1, BTBD8, C19orf33, C1orf116, C1orf226, C21orf91, C4orf33, C6orf132,
CACNA1A, CACNB2, CADM1, CAMSAP3, CBR1, CBX7, CCDC186, CCDC28A, CCDC9, CD14, CD46, CDC42BPG, CDC42EP4, CDC42EP5, CDH1, CDH17, CDH3, CDHR5, CDKN1B, CDSN, CEP170B, CEP68, CFTR, CGN, CGREF1,
CHD9, CHMP4C, CLIC3, CNNM1, CNTROB, COBL, COLEC10, CORO1B, CREBRF, CRK, CROCC, CRYBG3, CSF1, CSPP1, CTDSP2, CTDSPL, CTNNB1, CTNNBIP1, CTNND2, CXADR, CYB5D2, CYSTM1, CYTH2, DBNDD1, DDAH1,
DENND4C, DFFB, DGKE, DHRS11, DLG1, DLG2, DNAH3, DNPH1, DOP1A, DPEP1, DPH1, DSG2, DTNB, DVL1, DYNC1I2, E2F7, ECI1, EDAR, EFCAB7, EFNA1, ENDOV, ENPP4, ENTR1, EPCAM, ERBB2,
ERICH5, ERLIN2, ERP44, ESAM, FAM177A1, FAM199X, FAM89A, FAM89B, FAT1, FAT3, FBP2, FBXL2, FGD3, FKBP9, FN3K, FNBP1L, FRAS1, FUCA2, GAA, GABPB2, GATA6, GATD3, GCA, GDPD3, GGA1,
GGACT, GGT6, GIMAP4, GNG10, GPALPP1, GPSM2, GRHPR, GRIPAP1, GSTM3, GSTP1, H2AB2, HDDC2, HDGFL2, HEXIM1, HIF1A, HINT3, HIPK1, HMGCL, HOOK1, HOOK2, HOXA13, HOXB7, HOXB8, HOXB9, HOXD9,
HPCAL4, HSPA1A, HTATIP2, ICAM1, IFI30, IFT20, IFT54, IMPACT, INAVA, IRAK3, ISOC2, ITPKC, JDP2, KCMF1, KCNH1, KIAA1958, KITLG, KLC3, KLC4, KLF5, KLHL24, KYAT3, LATS1, LGALS8, LHPP,
LIF, LIN7C, LLGL2, LNX2, LRRC1, LRRC53, LRRC57, LRRC75A, LRRN1, LSM2, LSR, LYSMD3, MAP7, MASP2, MAST2, MBTPS2, MDM4, ME1, MED13L, MED31, METTL26, MINPP1, MISP, MMP15, MOSPD3,
MPP7, MRTFB, MTCP1, MYH14, MYO6, NAXD, NCBP3, NCOA7, NCR3LG1, NEBL, NECTIN2, NEK9, NEO1, NHLRC2, NIF3L1, NIPAL3, NIT1, NLRX1, NMNAT3, NMRK1, NPC2, NPEPL1, NQO1, NQO2, NUCKS1,
NUDT14, OCLN, ODAD2, OLR1, OTUD1, P4HTM, PALD1, PALS1, PARD3B, PARD6B, PARD6G, PATJ, PCDH19, PCNT, PDIA3, PDPK1, PDXK, PENK, PHACTR2, PHC3, PITX2, PKNOX1, PKP2, PLCD3, PLK4,
PODXL, PODXL2, POLI, PPIL4, PPL, PPM1H, PPP1R12C, PPP1R13L, PPP1R2, PPP1R9A, PRDX2, PRKCSH, PROSER2, PRSS8, PRXL2B, PSMB7, PSMD4, PSMF1, PTER, PTK7, PTPN2, PTPRU, PYCR1, QNG1, QPRT,
RAB11FIP1, RAB25, RASSF7, RBBP8NL, RC3H1, RNF141, RNF31, RNF7, RPAP2, RRAGA, RYR1, S100A10, S100A14, SACK1B, SACK1E, SCRN1, SDSL, SELENBP1, SERAC1, SERPINB1, SERPINB7, SET, SETDB2, SEZ6L2, SFI1,
SFN, SH2D3A, SH3BGRL2, SH3D19, SH3GL2, SH3GLB2, SHROOM2, SHROOM3, SHTN1, SIGIRR, SIRT1, SIX5, SLC1A1, SLC25A24, SLC50A1, SMAD4, SMPDL3B, SNCG, SOX9, SP6, SP7, SPINT1, SPINT2, SPR, SPRTN,
SRCIN1, SRXN1, ST14, STAP2, STBD1, STX3, SULT1C2, SULT2B1, SUMO1, TACC2, TAF7, TBC1D4, TCEAL4, TCF7L2, TDG, TES, TEX11, TJAP1, TJP1, TJP3, TLR7, TMEM106B, TMEM128, TMOD3, TNIP2,
TNRC18, TNRC6B, TNS3, TOM1L1, TOR1AIP2, TRIP10, TSPY10, TTC31, TUBAL3, TUFT1, TYW5, UBQLN1, UGT1A1, ULBP2, USP6NL, UVSSA, VIL1, VMAC, VPS29, VPS37C, VSIG10, VSNL1, WASHC2A, WDR13, WIPF2,
WIPF3, WWC3, YAP1, YDJC, ZC3H6, ZCCHC14, ZFP90, ZFYVE19, ZIC2, ZNF185, ZNF395, ZNF397, ZNF480, ZNF703, ZNF704, ZNF709, ZXDC
